Organism: Homo sapiens
Source: Enrichr library DGIdb Drug Targets 2024
Set type: protein targets of a drug or compound
Resource: https://dgidb.org/

Genes (24):
- ALPP (alkaline phosphatase, placental)
- ANXA1 (annexin A1)
- BAX (BCL2 associated X, apoptosis regulator)
- BGLAP (bone gamma-carboxyglutamate protein)
- CD34 (CD34 molecule)
- CYBA (cytochrome b-245 alpha chain)
- CYP3A5 (cytochrome P450 family 3 subfamily A member 5)
- DSE (dermatan sulfate epimerase)
- FCGR3A (Fc gamma receptor IIIa)
- FCGR3B (Fc gamma receptor IIIb)
- G6PD (glucose-6-phosphate dehydrogenase)
- GATA3 (GATA binding protein 3)
- HMGB1 (high mobility group box 1)
- LCAT (lecithin-cholesterol acyltransferase)
- MTHFR (methylenetetrahydrofolate reductase)
- NFE2L2 (NFE2 like bZIP transcription factor 2)
- NR3C1 (nuclear receptor subfamily 3 group C member 1)
- PLG (plasminogen)
- PNPLA3 (patatin like domain 3, 1-acylglycerol-3-phosphate O-acyltransferase)
- RAC2 (Rac family small GTPase 2)
- RPS19 (ribosomal protein S19)
- TAT (tyrosine aminotransferase)
- TG (thyroglobulin)
- TSPYL1 (TSPY like 1)

Gene list: PREDNISOLONE
